# Medullary Reticular Cell, lymph node

Organism: Homo sapiens
Source: Human Reference Atlas ASCT+B tables
Organ: lymph node
References: Link A, Hardie DL, Favre S, Britschgi MR, Adams DH, Sixt M, Cyster JG, Buckley CD, Luther SA. Association of T-zone reticular networks and conduits with ectopic lymphoid tissues in mice and humans. Am J Pathol. 2011 Apr;1784:1662-75. https://doi.org/10.1016/j.ajpath.2010.12.039. PMID: 21435450; PMCID: PMC3070229.; https://doi.org/10.1016/j.ajpath.2010.12.039; Fletcher AL, Malhotra D, Acton SE, Lukacs-Kornek V, Bellemare-Pelletier A, Curry M, Armant M, Turley SJ. Reproducible isolation of lymph node stromal cells reveals site-dependent differences in fibroblastic reticular cells. Front Immunol. 2011 Sep 12;2:35. https://doi.org/10.3389/fimmu.2011.00035. PMID: 22566825; PMCID: PMC3342056.; https://doi.org/10.3389/fimmu.2011.00035.; Valencia J, Jim√©nez E, Mart√≠nez VG, Del Amo BG, Hidalgo L, Entrena A, Fern√°ndez-Sevilla LM, Del R√≠o F, Varas A, Vicente √Å, Saced√≥n R. Characterization of human fibroblastic reticular cells as potential immunotherapeutic tools. Cytotherapy. 2017 May;195:640-653. https://doi.org/10.1016/j.jcyt.2017.01.010. Epub 2017 Mar 2. PMID: 28262465.

Gene markers (2):
CXCL12, TNFSF11

Protein markers (6):
- CD31-
- Smooth Muscle Actin+
- Desmin+
- Vimentin+
- CXCL12+
- Podoplanin+

Located in: Medullary Cord
